Organism: Homo sapiens
Source: Harmonizome dataset GO Biological Process Annotations
Set type: biological process
Association: gene-biological process associations from curated gene annotations
Measurement: association by literature curation

Genes (23):
- BATF (basic leucine zipper ATF-like transcription factor)
- BATF2 (basic leucine zipper ATF-like transcription factor 2)
- BATF3 (basic leucine zipper ATF-like transcription factor 3)
- CAMK4 (calcium/calmodulin dependent protein kinase IV)
- CD86 (CD86 molecule)
- CSF2 (colony stimulating factor 2)
- DCSTAMP (dendrocyte expressed seven transmembrane protein)
- DHRS2 (dehydrogenase/reductase 2)
- DOCK2 (dedicator of cytokinesis 2)
- HMGB1 (high mobility group box 1)
- IRF4 (interferon regulatory factor 4)
- LTBR (lymphotoxin beta receptor)
- NOTCH2 (notch receptor 2)
- PSEN1 (presenilin 1)
- PYCARD (PYD and CARD domain containing)
- RBPJ (recombination signal binding protein for immunoglobulin kappa J region)
- RELB (RELB proto-oncogene, NF-kB subunit)
- SPI1 (Spi-1 proto-oncogene)
- TGFB1 (transforming growth factor beta 1)
- TGFBR2 (transforming growth factor beta receptor 2)
- TNFSF9 (TNF superfamily member 9)
- TRAF6 (TNF receptor associated factor 6)
- UBD (ubiquitin like modifier D)

Set: myeloid dendritic cell activation
The change in morphology and behavior of a dendritic cell resulting from exposure to a cytokine, chemokine, cellular ligand, or soluble factor. (Gene Ontology, GO_0001773)
Link: http://amigo.geneontology.org/amigo/term/GO:0001773
